PSME1
Homo sapiens, miEAA, NPInter mature

microRNAs (36):
- hsa-miR-493-5p
- hsa-miR-1289
- hsa-miR-526b-3p
- hsa-miR-139-3p
- hsa-miR-103a-2-5p
- hsa-miR-374c-5p
- hsa-miR-2355-5p
- hsa-miR-545-3p
- hsa-miR-30c-2-3p
- hsa-miR-186-3p
- hsa-miR-628-3p
- hsa-miR-370-3p
- hsa-miR-185-3p
- hsa-miR-593-3p
- hsa-miR-219a-5p
- hsa-miR-374a-3p
- hsa-miR-30c-1-3p
- hsa-miR-493-3p
- hsa-miR-211-5p
- hsa-miR-4306
- hsa-miR-877-3p
- hsa-miR-324-3p
- hsa-miR-379-3p
- hsa-miR-382-3p
- hsa-miR-3198
- hsa-miR-204-5p
- hsa-miR-22-3p
- hsa-miR-331-3p
- hsa-miR-516b-3p
- hsa-miR-374b-3p
- hsa-miR-410-3p
- hsa-miR-4292
- hsa-miR-668-3p
- hsa-miR-583
- hsa-miR-342-3p
- hsa-miR-629-3p
